Gene list: allele
Species: Homo sapiens
Database: Harmonizome dataset GeneRIF Biological Term Annotations
Set type: biological term
Association: gene-biological term associations from literature-supported statements describing functions of genes
Measurement: association by literature curation

Genes (1554):
A2M, A4GALT, AADAC, AANAT, ABCA1, ABCA4, ABCA7, ABCB1, ABCB11, ABCC11, ABCC2, ABCC8, ABCC9, ABCD1, ABCG1, ABCG2, ABCG5, ABCG8, ABHD2, ABL1, ABO, ACADM, ACADS, ACAN, ACAT1,
ACE, ACE2, ACHE, ACKR1, ACP1, ACP2, ACSL5, ACTN3, ACVR1, ACVR2A, ACVRL1, ADA, ADAM33, ADCY5, ADD1, ADH1B, ADH1C, ADIPOQ, ADIPOR1, ADIPOR2, ADM, ADRA1A, ADRA2A, ADRA2B, ADRA2C,
ADRB1, ADRB2, ADRB3, AGER, AGRP, AGT, AGTR1, AGTR2, AGXT, AHR, AHRR, AHSG, AIF1, AK1, AKAP10, AKR1B1, AKR1B10, AKR1C3, AKT1, ALAD, ALDH1A1, ALDH2, ALDH3A1, ALDH3A2, ALDH5A1,
ALDH7A1, ALDOB, ALOX12, ALOX15, ALOX5, ALOX5AP, ALPL, ALPP, ALX4, AMELX, AMELY, AMFR, AMPD1, ANGPT2, ANGPTL4, ANK3, ANKK1, ANXA11, ANXA5, AOC1, APBB2, APC, APEX1, APLNR, APOA1,
APOA2, APOA4, APOA5, APOB, APOBEC3A, APOBEC3B, APOC1, APOC3, APOD, APOE, APOH, APOL1, APOM, APP, APPL1, APPL2, AQP1, AQP4, AQP5, AR, ARHGAP45, ARMS2, ARNT, ARSA, ARVCF,
AS3MT, ASIC1, ASL, ASPM, ASPN, ASS1, ATF2, ATF3, ATG16L1, ATG5, ATM, ATP10A, ATP5PF, ATP7B, ATXN1, ATXN2, ATXN3, ATXN8OS, AURKA, AUTS2, AVP, AVPR1A, AVPR2, BACE1, BBS10,
BCHE, BCL11A, BCL2, BCL2L11, BCL3, BCL6, BCR, BDKRB2, BDNF, BHMT, BID, BIRC5, BLK, BLM, BMP4, BMPR1B, BMPR2, BRAF, BRAP, BRCA1, BRCA2, BRD2, BRINP3, BRIP1, BTC,
BTN2A1, BTNL2, C1GALT1, C3, C4B, C5, CA6, CACNA1C, CACNA1G, CALCA, CALCR, CALCRL, CALHM1, CALM1, CALR, CAMSAP2, CAMTA1, CAPN10, CARD8, CASP1, CASP12, CASP3, CASP8, CASP9, CASR,
CAT, CAV1, CAV2, CBL, CBS, CCDC26, CCHCR1, CCK, CCKBR, CCL2, CCL22, CCL3, CCL4, CCL4L1, CCL4L2, CCL5, CCN1, CCN2, CCND1, CCND2, CCNL1, CCR2, CCR5, CD14, CD2,
CD209, CD226, CD24, CD274, CD28, CD2AP, CD33, CD36, CD38, CD4, CD40, CD58, CD6, CD68, CD72, CD80, CD86, CDA, CDH1, CDH2, CDH23, CDK2AP1, CDK4, CDK5, CDKAL1,
CDKL5, CDKN1A, CDKN1B, CDKN1C, CDKN2A, CDKN2A-AS1, CDKN2B, CDKN2B-AS1, CDKN2C, CDNF, CDX2, CEBPE, CEL, CEP290, CEP63, CES1P1, CES2, CETP, CFH, CFHR1, CFTR, CHAT, CHD5, CHEK2, CHI3L1,
CHIT1, CHRM2, CHRM3, CHRNA3, CHRNA4, CHRNA5, CHRNA7, CHST3, CIDEA, CIITA, CILP2, CKM, CLCN1, CLCN5, CLCNKA, CLDN14, CLEC5A, CLEC7A, CLN5, CLOCK, CLPTM1L, CLU, CMA1, CNDP1, CNOT3,
CNR1, CNR2, CNTF, CNTLN, CNTNAP2, COL11A2, COL18A1, COL1A1, COL1A2, COL27A1, COL2A1, COL3A1, COL5A1, COL6A4P1, COL9A2, COMT, COPG2IT1, CORIN, COX11, CPA4, CPB2, CPOX, CPT1A, CPT2, CR1,
CRABP2, CREB1, CREBBP, CRH, CRHBP, CRHR1, CRLF2, CRP, CRYAB, CRYGB, CRYGD, CSF1R, CSF2, CSMD1, CSNK1E, CST3, CSTA, CTAG2, CTCF, CTLA4, CTNNA1, CTNNA3, CTNNB1, CTNND1, CTNS,
CTSD, CTSL, CUBN, CUL5, CX3CR1, CXCL1, CXCL10, CXCL12, CXCL5, CXCL8, CXCR1, CXCR3, CXCR4, CXCR6, CYBA, CYP11B1, CYP11B2, CYP17A1, CYP19A1, CYP1A1, CYP1A2, CYP1B1, CYP21A2, CYP26B1, CYP27B1,
CYP2A13, CYP2A6, CYP2B6, CYP2C19, CYP2C8, CYP2C9, CYP2D6, CYP2E1, CYP2F1, CYP2J2, CYP2R1, CYP3A4, CYP3A5, CYP3A7, CYP46A1, CYP4A11, CYP4F2, CYP7B1, CYSLTR1, DAB2IP, DAO, DAOA, DAOA-AS1, DAPK1, DBH,
DBI, DCAF4, DCDC2, DCK, DCN, DCT, DDAH2, DEFB1, DENND1A, DGCR2, DHCR24, DHFR, DICER1, DIO2, DIO3, DIRAS3, DISC1, DLG5, DLGAP2, DLK1, DLL3, DMBT1, DMPK, DNASE1, DNASE1L1,
DNASE1L3, DNMT3B, DRD1, DRD2, DRD3, DRD4, DRD5, DTNBP1, ECE1, ECM1, EDA, EDAR, EDN1, EDN2, EFEMP1, EGF, EGFR, EIF3A, ELAC2, ELK1, ELOVL5, ELP1, EMCN, EMP3, EN2,
ENG, ENPP1, EPAS1, EPB41, EPHA2, EPHX1, EPHX2, EPO, ERAP1, ERBB2, ERBB3, ERBB4, ERCC1, ERCC2, ERCC4, ERCC5, ERCC6, ESR1, ESR2, ETS1, ETS2, ETV5, ETV6, EXO1, F11,
F12, F13A1, F2, F2R, F2RL3, F5, F7, F8, FAAH, FABP2, FADS1, FADS2, FADS3, FAM167A, FANCA, FAS, FASLG, FASN, FBN1, FBN3, FCER1A, FCER2, FCGR2A, FCGR2B, FCGR3A,
FCGR3B, FCN2, FCRL3, FECH, FEN1, FER, FGA, FGB, FGD1, FGF10, FGFR1, FGFR1OP2, FGFR2, FGFR4, FHIT, FIG4, FKBP5, FKBP6, FLG, FLT3, FMO3, FMR1, FOXA2, FOXC2, FOXE1,
FOXG1, FOXO1, FOXO3, FOXP2, FOXP3, FPGS, FPR1, FRZB, FSHR, FTMT, FTO, FURIN, FUT1, FUT2, FUT2BP, FUT3, FXN, FYN, G6PC2, G6PD, GAA, GAB2, GABRA2, GABRA6, GABRG2,
GAD1, GAK, GAL, GAL3ST1, GALC, GALNT11, GALT, GAS6, GATA1, GATA5, GBA1, GC, GCK, GCKR, GCLC, GDF15, GDF5, GDNF, GFAP, GFI1, GFPT2, GGCX, GGH, GH1, GHR,
GHRL, GHSR, GIPR, GIT1, GJA5, GJB2, GJB6, GJC2, GKN3P, GLCCI1, GLI3, GLIS1, GLO1, GLRA1, GNAS, GNAS-AS1, GNB3, GNE, GNPTAB, GP1BA, GP1BB, GP6, GPR55, GPRIN3, GPX1,
GPX3, GRB10, GREM1, GREM2, GRIK3, GRIK4, GRIN1, GRIN2B, GRIN2C, GRIN3A, GRK3, GRK4, GRK5, GRN, GSK3B, GSPT1, GSTA1, GSTM1, GSTM3, GSTO1, GSTO2, GSTP1, GSTT1, GSTT2B, GSTZ1,
GYS1, GZMB, H19, H2AX, HABP2, HAVCR1, HBA1, HBA2, HBB, HBG1, HCAR3, HCK, HCP5, HDAC10, HDC, HESX1, HFE, HGF, HHEX, HIF1A, HIVEP1, HLA-A, HLA-B, HLA-C, HLA-DMA,
HLA-DOA, HLA-DOB, HLA-DPA1, HLA-DPB1, HLA-DQA1, HLA-DQB1, HLA-DRB1, HLA-DRB2, HLA-DRB3, HLA-DRB4, HLA-DRB5, HLA-E, HLA-F, HLA-G, HLCS, HMBS, HMGA2, HMGCR, HMOX1, HNF1A, HNF4A, HNMT, HOMER1, HOXB13, HP,
HPD, HPGD, HPRT1, HRAS, HSD11B1, HSD17B1, HSD17B2, HSD17B4, HSD17B6, HSD17B7, HSPA1A, HSPA1B, HSPA2, HSPA5, HSPA8, HSPB7, HSPD1, HSPG2, HTR1A, HTR1B, HTR2A, HTR2C, HTR3A, HTR3B, HTR4,
HTR6, HTRA1, HTT, HYKK, HYMAI, ICAM1, ICAM4, ICOS, IDE, IDH1, IDH2, IFIH1, IFITM3, IFNA1, IFNAR2, IFNE, IFNG, IFNGR1, IFNL2, IFNL3, IFNLR1, IGF1, IGF1R, IGF2, IGF2BP2,
IGF2R, IGFALS, IGFBP3, IGH, IGHA1, IGHG2, IGK, IKZF1, IL10, IL10RA, IL11, IL12A, IL12B, IL12RB1, IL12RB2, IL13, IL13RA1, IL17A, IL17C, IL17F, IL18, IL19, IL1A, IL1B, IL1R1,
IL1RAP, IL1RN, IL2, IL20, IL22, IL23R, IL27, IL2RB, IL3, IL33R, IL37, IL4, IL4R, IL5, IL6, IL6R, IL7R, IL9, IMPDH2, ING4, INS, INSR, IQCB1, IRAK1, IRF1,
IRF4, IRF5, IRF6, IRF7, IRGM, IRS1, IRS2, IRS3P, ITGA2, ITGA2B, ITGAL, ITGAM, ITGAV, ITGB3, ITK, ITM2B, ITPA, ITPK1, ITPKC, JAK1, JAK2, JAZF1, JPH3, KAT2B, KCNE1,
KCNE3, KCNH2, KCNJ11, KCNJ3, KCNJ5, KCNK17, KCNK9, KCNMB1, KCNN3, KCNQ1, KCNQ1OT1, KCNS1, KDM1A, KDR, KEL, KIAA1217, KIF11, KIF1B, KIF6, KIR2DL1, KIR2DL2, KIR2DL4, KIR2DL5A, KIR2DS1, KIR2DS2,
KIR2DS4, KIR2DS5, KIR3DL1, KIR3DL2, KIR3DP1, KIR3DS1, KIT, KL, KLC1, KLF1, KLF12, KLF14, KLK1, KLK3, KLK7, KLLN, KMO, KNG1, KPNA3, KRAS, KRT8, LAPTM4B, LCAT, LCE3B, LCE3C,
LCT, LDLR, LEP, LEPQTL1, LEPR, LGALS2, LHB, LHCGR, LINGO1, LIPA, LIPC, LIPG, LOX, LOXL1, LPA, LPL, LRP1, LRP2, LRP5, LRP6, LRP8, LRPAP1, LRRK2, LTA, LTBP1,
LTBP4, LTC4S, LTF, LYN, LYZ, MACROD2, MAGEL2, MAOA, MAOB, MAP3K1, MAPK8IP1, MAPT, MATN1, MAVS, MBL2, MC1R, MC2R, MC4R, MCM6, MCPH1, MDM2, MECP2, MED12, MEF2A, MEF2C,
MEFV, MEG3, MEG8, MEN1, MEST, MESTIT1, MET, MGAT5, MGMT, MGP, MICA, MICB, MIER3, MIF, MIF-AS1, MIR124-1, MIR137, MIR143, MIR146A, MIR149, MIR155HG, MIR182, MIR196A2, MIR197, MIR200C,
MIR27A, MIR31, MIR328, MIR34B, MIR369, MIR370, MIR499A, MIR520H, MIR584, MIR608, MIRLET7E, MIRLET7F1, MITF, MKRN3, MLH1, MLXIPL, MMAB, MMP1, MMP12, MMP13, MMP14, MMP2, MMP3, MMP7, MMP8,
MMP9, MOG, MPC2, MPO, MPZ, MRC1, MRE11, MRPS30, MS4A2, MS4A6A, MSH5, MSH6, MSMB, MSRA, MSRB3, MST1, MSTN, MSX1, MT-ND1, MT-ND3, MT-ND5, MT1F, MTAP, MTHFD1, MTHFD1L,
MTHFR, MTNR1B, MTR, MTRR, MTTP, MUC1, MUC5AC, MUTYH, MX2, MYB, MYBPC3, MYC, MYH9, MYO1G, MYO7A, MYO9B, MYOC, NAMPT, NAT1, NAT2, NBN, NCAN, NDN, NECTIN2, NEDD4L,
NEDD9, NEUROD1, NEWENTRY, NF1, NF2, NFATC1, NFE2L2, NFKB1, NFKBIA, NFKBIL1, NLRP1, NLRP2, NLRP3, NLRP7, NME8, NOCT, NOD1, NOD2, NOS1, NOS1AP, NOS2, NOS3, NOTCH4, NPAP1, NPAS2,
NPC1, NPC1L1, NPHS2, NPM1, NPPA, NPPB, NPR1, NPR2, NPR3, NPSR1, NPTX2, NPY, NQO1, NQO2, NR1H2, NR1H4, NR1I2, NR3C1, NR3C2, NR5A1, NRG1, NSD2, NT5C3A, NT5DC1, NTNG1,
NTRK1, NUDT1, OCA2, ODC1, OGA, OGG1, OLIG2, OLR1, OPA1, OPRD1, OPRL1, OPRM1, OPTN, OSBPL1A, OSBPL5, OSBPL9, OTC, OXTR, P2RX2, P2RX4, P2RX7, P2RY1, P2RY12, PABPN1, PADI4,
PAPPA, PARK16, PARP1, PAX5, PAX6, PBX3, PCCA, PCDH15, PCLO, PCMTD1, PCSK2, PDCD1, PDE4D, PDE8B, PDGFB, PDYN, PEAR1, PECAM1, PEG10, PEG3, PEMT, PER3, PGC, PGM1, PGR,
PHACTR1, PHB1, PHLDA2, PHLDB2, PICK1, PIK3CA, PIK3CB, PIN1, PINK1, PITX1, PITX3, PLA2G7, PLA2R1, PLAGL1, PLAT, PLAU, PLAUR, PLCE1, PLCZ1, PLIN1, PLIN2, PML, PMS2, PNPLA3, POLE,
POLG, POLH, POLK, POLR1G, POLR3B, PON1, PON2, POR, PPARA, PPARD, PPARG, PPARGC1A, PPARGC1B, PPM1K, PPOX, PPP1R26P1, PPP1R3A, PPP1R9A, PPP3CA, PPP3CB, PPT1, PRCP, PRKCQ, PRKDC, PRKN,
PRL, PRLR, PRM1, PRND, PRNP, PRO2268, PROC, PROCR, PRODH, PROS1, PROX1, PROZ, PRPF31, PRSS2, PRSS8, PSCA, PSEN1, PSEN2, PSENEN, PSMA6, PSMB1, PSMD7, PSORS1C2, PTCH1, PTEN,
PTGER4, PTGES2, PTGIR, PTGIS, PTGS1, PTGS2, PTH, PTPN1, PTPN2, PTPN22, PTPRC, PTPRCAP, PTPRJ, PVALB, PVR, PWRN1, PYGM, PYY, RABL2A, RAC1, RAD50, RAD51, RAD51C, RAI1, RANBP2,
RARA, RASSF1, RB1, RBL1, RBL2, RBM5, RBP4, REL, REN, REST, RET, RETN, RFC1, RFX6, RGS1, RGS2, RGS4, RHCE, RHD, RHOB, RNASE3, RNASEL, RNF139, RNF213, RNLS,
RPA3, RPGR, RPGRIP1L, RPS6KA2, RPSA, RSPH9, RTN4, RUNX1, RUNX2, RUNX3, RXFP2, RYR1, S100A8, S100B, SAA1, SACK1H, SCARB1, SCN1A, SCN1B, SCN2A, SCN3A, SCN5A, SCNN1A, SCNN1B, SDC2,
SDHD, SEL1L, SELE, SELENOP, SELENOS, SELL, SELP, SELPLG, SERBP1, SERPINA1, SERPINA12, SERPINA3, SERPINA6, SERPINA7, SERPINB2, SERPINB7, SERPINC1, SERPINE1, SERPINE2, SERPINF1, SFRP5, SFTPA1, SFTPA2, SFTPB, SFTPD,
SGCG, SGSH, SGTA, SH2B3, SHBG, SHMT1, SHOX, SIGLEC14, SIGMAR1, SIM1, SIRT1, SIRT2, SIRT3, SLC10A2, SLC11A1, SLC11A2, SLC12A2, SLC12A3, SLC13A2, SLC14A1, SLC19A1, SLC1A1, SLC1A2, SLC22A1, SLC22A12,
SLC22A4, SLC22A5, SLC24A5, SLC25A12, SLC26A3, SLC26A4, SLC26A6, SLC28A1, SLC28A3, SLC29A3, SLC2A1, SLC2A10, SLC2A2, SLC2A4, SLC2A9, SLC30A8, SLC34A3, SLC37A4, SLC38A4, SLC40A1, SLC44A2, SLC45A2, SLC46A1, SLC4A1, SLC4A3,
SLC67A1, SLC67A1-AS, SLC6A19, SLC6A2, SLC6A3, SLC6A4, SLC7A9, SLCO1B1, SLCO1B3, SLCO2B1, SLI1, SMARCA4, SMN1, SMN2, SMPD1, SNAP25, SNCA, SNORD115-1, SNORD116-19, SNRPN, SOCS3, SOD1, SOD2, SOD3, SORL1,
SORT1, SP1, SP3, SP7, SPATA17, SPI1, SPINK1, SPINK5, SPP1, SPRN, SQSTM1, SRD5A1, SRD5A2, SREBF2, SRSF3, SSBP2, SST, ST18, ST6GAL1, STAG3, STAT3, STAT4, STAT5A, STAT5B, STH,
STK11, STOX1, STX1A, STXBP4, SULT1A1, SULT1A2, SULT1A3, SUMO4, SUV39H2, SUZ12, SYK, SYN3, SYP, TAF1, TAP1, TAP2, TARDBP, TAS2R31, TAS2R38, TAS2R43, TAX1BP1, TBP, TBX1, TBX6, TBXA2R,
TBXAS1, TCF3, TCF4, TCF7L2, TCN2, TCOF1, TECTA, TERC, TERT, TET1, TET2, TF, TFAM, TFAP2A, TFPI2, TFRC, TG, TGFA, TGFB1, TGFB3, TGFBI, TGFBR1, TGFBR2, TGFBR3, TH,
THBD, THBS1, THBS2, TIMP1, TIMP2, TIMP3, TIRAP, TLR1, TLR10, TLR2, TLR3, TLR4, TLR5, TLR6, TLR7, TLR8, TLR9, TMEM18, TMPRSS11A, TMPRSS3, TMPRSS6, TNC, TNF, TNFAIP3, TNFRSF10A,
TNFRSF11A, TNFRSF11B, TNFRSF13B, TNFRSF1A, TNFRSF1B, TNFSF10, TNFSF11, TNFSF13B, TNFSF14, TNFSF4, TNNT2, TOMM40, TOR1A, TOX3, TP53, TP73, TPH1, TPH2, TPMT, TPO, TRAF1, TRAF3IP2, TRB, TRBV20-1, TREH,
TREM2, TRIB3, TRIM5, TRIT1, TRPM2, TRPM5, TRPM7, TRPV6, TSC2, TSC22D1, TSHR, TSLP, TSNAXIP1, TSPAN18, TSPO, TSSK6, TTR, TTTY4, TUBB, TXN, TXNIP, TXNRD1, TYMS, TYR, UBE3A,
UBQLN1, UBR1, UCHL1, UCP1, UCP2, UCP3, UGT1A1, UGT1A6, UGT1A7, UGT1A8, UGT1A9, UGT2B10, UGT2B7, UMOD, USF1, USH1C, USH2A, USP26, VAMP8, VCAM1, VDR, VEGFA, VEGFC, VHL, VIPR1,
VKORC1, VPS13C, VWF, WFS1, WNK4, WNT16, WNT6, WRAP53, WRN, WT1, WT1-AS, WWC1, XBP1, XPA, XPC, XPO5, XRCC1, XRCC2, XRCC3, XRCC4, XRCC5, XRCC6, YWHAE, YY1, ZEB1,
ZIM2, ZMPSTE24, ZNF804A, ZPBP2
